Organism: Homo sapiens
Source: ChEA3 tissue library, upper GI
Content: genes co-expressed with the factor in samples of this tissue

Co-expressed genes (300):
SEPTIN14P12, AC107982.4, AC108868.3, RPS27P18, RPS26P21, CT45A11P, NLRP5, LRRC53, CXCR2P1, C1DP2, RPS12P2, CBX1P3, HSPA8P19, ZSWIM2, NPM1P9, RP11-587D21.1, RP4-612B18.1, XRCC6P1, HNRNPA1P27, RP11-203I16.7, FAM209B, CH17-264B6.4, CLCNKB, RPSAP75, RP11-93M12.1,
HTR1D, ANAPC15, TPGS1, HNRNPA1P42, RP11-232L2.1, RP5-878I13.1, RP11-546M4.1, INO80B-WBP1, AIMP1P1, RP11-397E7.1, CTD-2021A8.2, CCNB1, TROAP, PCDHGB9P, LYG1, NUF2, ARHGAP11A, BUB1B, RPS7P3, CENPF, GAS2L3, AC118758.1, DCN, GRB14, ECT2,
RP11-312J18.5, KIF23, RPL21P42, NEK2, HMGN2P17, ILF3, DEPDC1, KNSTRN, RXRG, ZNF222, RPS4XP17, CENPE, CCL26, TRPC4, RP11-78H18.2, CIT, KPNA2, HMGN1P38, MRPL49P1, CTD-2290C23.1, RP11-368M16.3, LMNB2, HJURP, PSRC1, KMT5A,
GTSE1, RPL12P11, AC005019.2, NRG3, RDM1, P2RY13, POU3F3, CLEC12B, SAC3D1, PPP1R26, PIF1, FAM185BP, MKI67, BUB1, C1orf35, GARS1, INCENP, DARS2, GANAB, CCDC18, RPSAP37, ASPM, SCLT1, SPAG5, KIF11,
CKAP5, UBE2E1, CENPA, GNL3L, TMSB10P2, AURKA, TTC4, ASXL1, CXCL6, ESPL1, ZNF726, RUSF1, RP11-274B21.4, CATSPER3, MAPRE1, SACK1D, EIF3D, AC083899.3, ALG10, KIFC1, CANT1, KNL1, PRC1, H2AC14, EPHB4,
KIF22, SLC25A5P1, ANAPC2, LMNB1, RPS4XP1, CDR2, UBE2C, EBF2, CKS2, KIF7, ALDOC, RAI1, REEP4, ARAF, APH1A, AC011290.5, PRRC2A, TTK, CEP131, PDIA3, CIP2A, WASHC5, MTSS2, AC017079.4, RP11-1072C15.1,
MTFR2, MT-CO1, RP11-313P13.4, CPSF3, C22orf42, TRMT6, TPX2, APLP2, NEMP1, RP11-274B21.1, TEX261, NUSAP1, ARHGAP42, SMG5, NACC1, KCNMB2, MSN, PXN, KIF20B, GAPDH, LOX, AC024937.6, PLK1, HSP90B1, HACL2,
TOP2A, MARCHF7, TLCD4-RWDD3, RP4-657E11.10, TCOF1, POM121, PPAN-P2RY11, ENO1, CALR, AC243687.1, RALY, AC009120.3, LAMP1, ARL6IP1, RPL5P10, BAG6, ZNF514, HMGCR, AHCYL1, ERCC6, CCDC71, ESRRAP2, B4GALNT4, CS, MROH6,
AHCY, PDK3, TEDC1, RPS23P8, TPD52L2, TVP23C-CDRT4, RPL7P19, FAM162B, GLP2R, RBBP5, ACTBP8, ENTPD6, TRAF2, CLCNKA, SRC, LAMA5, CYB5B, PRDM9, MMP14, BCAM, SRCAP, RPS2P5, CCAR2, GNAS, AGRN,
TRAM1, XRCC6, CCDC160, NONO, C1DP1, WDR72, NOTUM, RP11-274B21.3, ATXN2L, RP11-599J14.2, DENND5A, DESI2, RPSAP54, YDJC, CENPB, RP11-577H5.5, ZC3H7B, HSFX1, HOXD13, ST13P6, EEF2, ATAD3A, HMMR, TARS1, RPL8,
SURF4, TSSK6, NUP188, CD8A, ZNF572, SMG7, TAOK3, ZMYM1, KRT74, GOSR2, BNIP1, FAM53A, SNRNP200, EIF4H, SLC39A7, SLC3A2, ZNF768, EIF3C, SAPCD2, YWHAG, XRCC3, TSC22D4, PLEKHG3, AC090945.1, MCM7,
CCT3, GTF2IP4, TMEM167A, RP4-669L17.8, INPP5B, RWDD2A, U2AF2, SREBF2, NCOA5, ISY1-RAB43, PKM, RAVER1, YTHDF1, PRPF19, NSL1, PTTG1, SRSF12, ACIN1, UBQLN1, TUFM, DBF4, OXER1, FBF1, POLQ, PHF19

Transcription factor: ZBTB12 (zinc finger and BTB domain containing 12)
